Top 500 up genes for SARS-CoV-2 infection in Rhesus macaques at Group 2 dose in PBMCs at 10 DPI from GSE156701
Homo sapiens, Enrichr library COVID-19 Related Gene Sets 2021

Study: GSE156701
Set type: gene sets from coronavirus studies: infection signatures, host interactors and screen hits
Resource: https://maayanlab.cloud/covid19/

Genes (444):
ACP1, ADAMTS7, ADIPOR1, AGFG1, AGTPBP1, AIF1, AK9, ALAS2, ALDH1L1, ALKBH2, ALOX5, AMZ2, ANAPC10, ANAPC13, ANKRD22, AP3S1, APMAP, APOBEC3B, ARIH2, ARL4A, ARL6IP4, ARRDC3, ASCC2, ASPM, ATP6V1E1,
ATPAF2, ATRAID, B4GALT4, BABAM1, BCL2L2, BLOC1S1, BLVRA, BLVRB, BMS1, BMX, BNIP3L, BOLA3, BPGM, BPI, BRI3, C5, CALM2, CALM3, CAMP, CARHSP1, CAT, CAV2, CBR1, CCDC167, CCDC51,
CCL4, CCL5, CCNDBP1, CCNI, CD101, CD177, CD2, CD52, CD55, CDADC1, CDC123, CDC25C, CDC26, CDC34, CDK1, CDKN2A, CEACAM8, CENPA, CENPP, CENPV, CISD2, CISD3, CITED4, CKS2, CLIC1,
CLPP, CLPX, CLTCL1, CMAS, CNIH4, CNOT6, COA1, COMP, COPS4, COPS8, COX14, COX5B, COX6A1, COX7A2, COX8A, COXFA4, CREB3L4, CREG1, CRISP3, CTDSPL, CTH, CTNNBL1, CTSG, CTTN, CX3CR1,
DAD1, DBNDD2, DCAF12, DCAF8, DDB1, DECR1, DEFA3, DEFB1, DHCR24, DHRS11, DLG5, DPCD, DPEP1, DPM2, DRG1, DYNLT1, E2F2, ECH1, EIF1, EIF2B2, EIF3I, EIF3M, EIF5, ELANE, EMC8,
ENTPD3, ENY2, EPB41, ERBB3, ERG, ERMAP, ESCO2, ETFA, EXOSC1, FAHD1, FAM204A, FBXL15, FBXO6, FBXO7, FBXO9, FBXW2, FCN1, FECH, FGFBP2, FOXO3, FSIP1, FTL, FXN, GABARAPL2, GADD45A,
GALK1, GALK2, GATA1, GCDH, GDE1, GFI1B, GHITM, GID8, GINS2, GLIPR2, GLRX, GLRX5, GMDS, GMPR, GNPTG, GOLGA7, GPR146, GPR160, GPX4, GSTO1, GUCY2C, GUK1, GYS1, GZMA, GZMB,
GZMK, HDAC11, HINT1, HIPK1, HMGB1, HOPX, HP, HTATIP2, HYAL3, ICAM4, IDI2, IFI27L2, IFITM10, IFT122, IFT25, IGLL1, IK, IL23A, ILK, IQSEC2, ISCA1, ISCA2, ITLN1, JOSD2, JTB,
KAT2B, KGD4, KLF1, KLRC3, LAMTOR5, LCN2, LIMS1, LRR1, LRRC32, LTF, MAGED2, MAGOH, MAGOHB, MAP4K5, MCM2, MCM6, MCTP1, MDH1, MED28, MEST, MGST2, MGST3, MKI67, MKRN1, MPC1,
MPC2, MRPL23, MRPL24, MRPL33, MRPL34, MRPL46, MRPL53, MRPL55, MRPS12, MRPS18A, MRPS28, MS4A6E, MSRB3, MXD4, MYL12A, MYL4, MYL6, MYL9, MZT2B, NARF, NCOA4, NDUFA2, NDUFA8, NDUFAB1, NDUFB2,
NDUFB6, NDUFB8, NDUFB9, NDUFS3, NDUFS7, NECAP2, NFE2, NFIA, NFIX, NINJ2, NIPAL1, NOAZFP, NOSIP, NOSTRIN, NPEPL1, NPL, NT5DC1, NUF2, OAS1, ORM1, OST4, OXLD1, PAIP1, PAIP2, PAQR9,
PCGF1, PCMT1, PDGFD, PGA4, PGLYRP1, PHACTR2, PHLPP2, PHPT1, PHYHD1, PITHD1, PLAC8, PLAUR, PLCD1, PLCL2, PLGRKT, PNMT, POLR2J, POMP, POP4, PPM1A, PPP1CB, PPP1R14C, PRDX2, PRELID1, PRG3,
PRKAR2B, PRTN3, PSMB6, PSMB7, PSMD4, PSMD7, PSMD9, PSME4, PSMG4, PTCRA, PTGR1, PYCARD, QPCT, RAB24, RAB25, RAB3IP, RAB5A, RABIF, RAD23A, RAP1A, RAP1B, RBX1, RETN, RFXANK, RGCC,
RHBDD3, RHOBTB3, RHOC, RILP, RIOK3, RMND5A, RNASE3, RNF5, RNF7, ROMO1, ROR2, RPL7, RPS14, RSU1, RWDD3, S100A12, S100A16, S100A8, S100A9, S1PR5, SACK1D, SAR1A, SCIN, SEC61B, SELENBP1,
SERF2, SFXN4, SH2D1A, SH2D6, SH3BGRL3, SIRAL1, SIVA1, SLC16A1, SLC16A10, SLC18B1, SLC25A11, SLC25A39, SLC25A42, SLCO4C1, SLFN12, SMAP1, SMIM1, SNAPC5, SNCA, SNF8, SNRNP25, SNRPA1, SNX10, SOAT1, SOX6,
SPC24, SPECC1, SRI, SRXN1, STOM, STX18, SUMO1, SYNGR1, TAF10, TALDO1, TAX1BP1, TBC1D22B, TBC1D7, TESC, TG, TIMM10B, TIMM23, TM2D1, TMEM11, TMEM138, TMEM208, TMEM50A, TMEM70, TMEM80, TMEM9,
TNFRSF12A, TOP1MT, TP53INP2, TPM1, TPST2, TRIM58, TRIP13, TSPAN2, TSPAN32, TSSK3, TST, TSTD2, TTC1, TTC23, TXN, TXNL4A, UBA52, UBB, UBE2H, UBXN2B, UGP2, UQCR10, UQCRH, VAMP5, VCF1,
VPS25, VPS29, WDR83OS, WIPI1, XK, XPNPEP1, YOD1, ZBED11, ZCRB1, ZFAND1, ZFAND2A, ZFAND2B, ZMAT5, ZNF263, ZNF622, ZNF627, ZNHIT1, ZSCAN5A, ZSWIM7
